Organism: Mus musculus
Source: Enrichr library CellMarker 2024
Set type: marker genes of a cell type
Resource: http://bio-bigdata.hrbmu.edu.cn/CellMarker/

Genes (51):
Apobec1, Apoe, Arhgdib, Cd53, Cd68, Cd86, Clec7a, Coro1a, Cotl1, Csf1r, Csf2rb, Cst3, Ctsb, Ctsc, Ctsd, Ctss, Cybb, Dab2, Efhd2, F13a1, Fcer1g, FCGR1A, Fcgr2b, Fermt3, Fth1,
Fyb1, Hexa, Igsf6, Irag2, Laptm5, Lcp2, Lgmn, Ly86, Milr1, Mrc1, Ncf2, Ncf4, Ptafr, Ptprc, Pycard, Rac2, Rin2, Runx1, Sirpa, Tlr2, Tpd52, Trem2, Trpv2, Tyrobp, Uckl1,
Unc93b1

Set: Immune Cell Lung Mouse
